Organism: Homo sapiens
Source: Enrichr library Jensen COMPARTMENTS
Set type: proteins located in a subcellular compartment
Resource: http://compartments.jensenlab.org/

Genes (31):
RAB21, AP3S1, BLOC1S5, SOD1, RANGAP1, DTNBP1, KIF1A, AP3B1, OPA1, BLOC1S3, BLOC1S4, BLOC1S6, BLOC1S2, AP3B2, KIF4A, AP3M1, SNAPIN, AP3M2, UCHL1, AP3S2, KIF3B, AP3D1, SPAST, KIF1B, HIF1A,
MGARP, BLOC1S1, SPG7, HAP1, PAFAH1B1, NDEL1

Gene list: Axon cytoplasm
